microRNA set: Gm9899
Species: Mus musculus
Database: miEAA, NPInter mature

microRNAs (29):
mmu-miR-409-3p, mmu-miR-370-3p, mmu-miR-96-5p, mmu-miR-106a-5p, mmu-miR-330-5p, mmu-miR-155-5p, mmu-miR-6383, mmu-miR-182-5p, mmu-miR-106b-5p, mmu-miR-3085-3p, mmu-miR-326-3p, mmu-miR-362-5p, mmu-miR-296-5p, mmu-miR-193a-3p, mmu-miR-19a-3p, mmu-miR-500-3p, mmu-miR-20b-5p, mmu-miR-3064-5p, mmu-miR-760-3p, mmu-miR-7239-3p, mmu-miR-20a-5p, mmu-miR-874-3p, mmu-miR-342-3p, mmu-miR-490-3p, mmu-miR-293-5p,
mmu-miR-17-5p, mmu-miR-19b-3p, mmu-miR-149-5p, mmu-miR-93-5p
